SLCO1C1
Homo sapiens, Harmonizome dataset Pathway Commons Protein-Protein Interactions

solute carrier organic anion transporter family, member 1C1. This gene encodes a member of the organic anion transporter family. The encoded protein is a transmembrane receptor that mediates the sodium-independent uptake of thyroid hormones in brain tissues. This protein has particularly high affinity for the thyroid hormones thyroxine, tri-iodothyronine and reverse tri-iodothyronine. Polymorphisms in the gene encoding this protein may be associated with fatigue and depression in patients suffering from hyperthyroidism. Alternative splicing results in multiple transcript variants. [provided by RefSeq, Mar 2009] (NCBI Entrez Gene Database, 53919)

Link: http://www.ncbi.nlm.nih.gov/gene/53919
Set type: interacting protein
Association: protein-protein associations from low-throughput or high-throughput protein-protein interaction data
Measurement: association by data aggregation

Genes (2):
- NHERF4 (NHERF family PDZ scaffold protein 4)
- UBC (ubiquitin C)
